Organism: Mus musculus
Source: Mouse Genome Informatics, Mammalian Phenotype annotations of single-gene genotypes

Genes whose perturbation gives this phenotype (22):
- Tsga8 (testis specific gene A8): Tsga8<em1Ohbo>/Y PMID:33766931; Tsga8<em2Ohbo>/Tsga8<em2Ohbo> PMID:33766931
- Kash5 (KASH domain containing 5): Kash5<tm1b(KOMP)Wtsi>/Kash5<tm1b(KOMP)Wtsi> PMID:24062341
- Rnf138 (ring finger protein 138): Rnf138<tm1.1Lwan>/Rnf138<tm1.1Lwan> PMID:28518149
- Spocd1 (SPOC domain containing 1): Spocd1<em1Doca>/Spocd1<em1Doca> PMID:32674113
- Tulp2 (TUB like protein 2): Tulp2<em1Huizh>/Tulp2<em1Huizh> PMID:33763418
- Cep63 (centrosomal protein 63): Cep63<Gt(EUCE0251h11)Hmgu>/Cep63<Gt(EUCE0251h11)Hmgu> PMID:26158450
- Alk (anaplastic lymphoma kinase): Alk<tm1.1Rhp>/Alk<tm1.1Rhp> PMID:25955180
- Knstrn (kinetochore-localized astrin/SPAG5 binding): Knstrn<tm1d(KOMP)Wtsi>/Knstrn<tm1d(KOMP)Wtsi> PMID:26667018
- Mei4 (meiotic double-stranded break formation protein 4): Mei4<tm1Bdm>/Mei4<tm1Bdm> PMID:20551173
- 4930590J08Rik (RIKEN cDNA 4930590J08 gene): 4930590J08Rik<em1Qsh>/4930590J08Rik<em1Qsh> PMID:36331537
- Sun1 (Sad1 and UNC84 domain containing 1): Sun1<tm1Mhan>/Sun1<tm1Mhan> PMID:17543860
- Btbd18 (BTB domain containing 18): Btbd18<tm1Dean>/Btbd18<tm1Dean> PMID:28292424
- Galnt3 (polypeptide N-acetylgalactosaminyltransferase 3): Galnt3<tcal>/Galnt3<tcal> PMID:22912827
- Zglp1 (zinc finger, GATA-like protein 1): Zglp1<tm1Eem>/Zglp1<tm1Eem> PMID:16982049
- Mast4 (microtubule associated serine/threonine kinase family member 4): Mast4<em1Sjkm>/Mast4<em1Sjkm> PMID:33219327
- Rpl39l (ribosomal protein L39-like): Rpl39l<em1Hqi>/Rpl39l<em1Hqi> PMID:34825148
- Cfap61 (cilia and flagella associated protein 61): Cfap61<em1Yqt>/Cfap61<em1Yqt> PMID:35387802
- Ggnbp2 (gametogenetin binding protein 2): Ggnbp2<tm1Bbs>/Ggnbp2<tm1Bbs> PMID:28592902
- Pik3cb (phosphatidylinositol-4,5-bisphosphate 3-kinase catalytic subunit beta): Pik3cb<tm1.1Ehi>/Pik3cb<tm1.1Ehi> PMID:20053680
- Sgms1 (sphingomyelin synthase 1): Sgms1<Gt(E201D11)Wrst>/Sgms1<Gt(E201D11)Wrst> PMID:27788151
- Ide (insulin degrading enzyme): Ide<tm1a(EUCOMM)Wtsi>/Ide<tm1a(EUCOMM)Wtsi> PMID:30807788
- Baz1a (bromodomain adjacent to zinc finger domain 1A): Baz1a<tm1.1Sky>/Baz1a<tm1.1Sky> PMID:24244200

Phenotype: increased testis apoptosis
increase in the number of cells in testicular tissue undergoing programmed cell death
Identifier: MP:0013601
Synonyms: increased testicular apoptosis
Parent terms: is a increased apoptosis; is a abnormal testis apoptosis
